nuclear pore complex assembly
Saccharomyces cerevisiae S288C, Gene Ontology annotations

The aggregation, arrangement and bonding together of a set of components to form a nuclear pore complex.

Identifier: GO:0051292
Synonyms: NPC assembly; nuclear pore assembly; nuclear pore biogenesis; nuclear pore biosynthesis; nuclear pore complex biogenesis; nuclear pore complex biosynthesis
Parent terms: is a nuclear pore organization; is a pore complex assembly
Aspect: biological process
Evidence codes: IEA electronic annotation; IGI genetic interaction; IMP mutant phenotype; IPI physical interaction

Genes annotated directly (8):
- APQ12 (Apq12p): acts upstream of or within, IMP PMID:17724120
- CHM7 (phosphatidic acid-binding protein CHM7): involved in, IMP PMID:33464310
- DYN2 (dynein light chain): involved in, IGI with NUP159 PMID:17546040; IGI with NSP1 PMID:17546040; IGI with NUP82 PMID:17546040; IMP PMID:17546040; 1 more
- KAP95 (karyopherin beta): involved in, IMP PMID:17182855
- NUP157 (Nup157p): involved in, IGI with NUP170 PMID:19414608; IEA
- NUP170 (Nup170p): involved in, IGI with NUP157 PMID:19414608; IGI with POM33 PMID:20498018; IEA
- RTN1 (Rtn1p): involved in, IGI with SPO7 PMID:19273614; IGI with GLE2 PMID:19273614; IGI with NEM1 PMID:19273614; IGI with NUP120 PMID:19273614; 8 more
- YOP1 (Yop1p): involved in, IGI with RTN1 PMID:19273614
